Organism: Homo sapiens
Source: Harmonizome

membrane fission: DNM1L
  A process that is carried out at the cellular level which results in the separation of a single continuous membrane into two membranes. (Gene Ontology, GO_0090148)
meiotic telomere clustering: TERB1
  The cell cycle process in which the dynamic reorganization of telomeres occurs in early meiotic prophase, during which meiotic chromosome ends are gathered in a bouquet arrangement at the inner surface of the nuclear envelope proximal to the spindle pole body. This plays an important role in homologous chromosome pairing and therefore progression through meiosis. (Gene Ontology, GO_0045141)
glomerular visceral epithelial cell migration: ANLN, WDPCP
  The orderly movement of a podocyte from one site to another, often during the development of a multicellular organism or multicellular structure. A podocyte is a specialized kidney epithelial cell. (Gene Ontology, GO_0090521)
mullerian duct regression: AMH, AMHR2, BMPR1A, SMAD5, SMAD9
  The process in which the Mullerian ducts, primordia of the oviducts, uterus and upper vagina, undergo regression in male embryos. (Gene Ontology, GO_0001880)
muscle cell fate determination: MEF2C, TBX2
  The cell fate determination process in which a cell becomes capable of differentiating autonomously into a muscle cell regardless of its environment; upon determination, the cell fate cannot be reversed. (Gene Ontology, GO_0007521)
response to low light intensity stimulus: HMGCS1, PRPH2
  Any process that results in a change in state or activity of a cell or an organism (in terms of movement, secretion, enzyme production, gene expression, etc.) as a result of a low light intensity stimulus. Low light intensity is defined as a level of electromagnetic radiation at or below 0.1 micromols/m2. (Gene Ontology, GO_0009645)
carbohydrate mediated signaling: CLEC7A, COLEC12, MLXIPL
  A series of molecular signals mediated by the detection of carbohydrate. (Gene Ontology, GO_0009756)
response to hydroxyurea: ATRX, BLM, SPIDR
  Any process that results in a change in state or activity of a cell or an organism (in terms of movement, secretion, enzyme production, gene expression, etc.) as a result of a hydroxyurea stimulus. (Gene Ontology, GO_0072710)
peptidyl-glutamine modification: IVL, QPCT, QPCTL, TGM2
  The modification of peptidyl-glutamine. (Gene Ontology, GO_0018199)
purine ribonucleoside triphosphate catabolic process: ITPA
  The chemical reactions and pathways resulting in the breakdown of purine ribonucleoside triphosphate, a compound consisting of a purine base linked to a ribose sugar esterified with triphosphate on the sugar. (Gene Ontology, GO_0009207)
dgdp catabolic process: NUDT18
  The chemical reactions and pathways resulting in the breakdown of dGDP, deoxyguanosine diphosphate, (2'-deoxyguanosine 5'-diphosphate). (Gene Ontology, GO_0046067)
regulation of cardiac cell fate specification: SOX17, WNT3A
  Any process that modulates the frequency, rate or extent of cardiac cell fate specification. (Gene Ontology, GO_2000043)
rhythmic synaptic transmission: CACNA1A, CACNA2D2, CHAT, EDN1, NLGN3, PTEN
  Any process involved in the generation of rhythmic, synchronous synaptic inputs in a neural circuit. (Gene Ontology, GO_0060024)
glycoside transport: SLC50A1
  The directed movement of a glycoside into, out of or within a cell, or between cells, by means of some agent such as a transporter or pore. (Gene Ontology, GO_1901656)
blastocyst formation: CCNB1IP1, MFN2, SKIL, TJP1, WDR74, ZP3
  The initial formation of a blastocyst from a solid ball of cells known as a morula. (Gene Ontology, GO_0001825)
negative regulation of dopamine secretion: C5, CNR1, DRD2
  Any process that stops, prevents, or reduces the frequency, rate or extent of the regulated release of dopamine. (Gene Ontology, GO_0033602)
pyrimidine deoxyribonucleoside triphosphate biosynthetic process: CMPK2, DTYMK, TBPL1, TYMS
  The chemical reactions and pathways resulting in the formation of pyrimidine deoxyribonucleoside triphosphate, a compound consisting of a pyrimidine base linked to a deoxyribose sugar esterified with triphosphate on the sugar. (Gene Ontology, GO_0009212)
positive regulation of fibroblast apoptotic process: BCL2L11, BTG1, SFRP1, STK17A, STK17B, TP63
  Any process that activates or increases the frequency, rate or extent of fibroblast apoptotic process. (Gene Ontology, GO_2000271)
positive regulation of macrophage tolerance induction: IRAK3
  Any process that increases the frequency, rate, or extent of B cell tolerance induction. (Gene Ontology, GO_0010933)
collateral sprouting: ABL1, APP, COBL, DVL1
  The process in which outgrowths develop from the shafts of existing axons. (Gene Ontology, GO_0048668)
anterior neuropore closure: GATAD2A, TFAP2A
  The joining together of the neural folds of the rostral opening of the neural tube. The anterior neuropore appears before the process of neural tube closure is complete. (Gene Ontology, GO_0021506)
positive regulation of tubulin deacetylation: FNTA
  Any process that increases the frequency, rate or extent of tubulin deacetylation. Tubulin deacetylation is the removal of an acetyl group from a protein amino acid. (Gene Ontology, GO_0090044)
gabaergic neuron differentiation: ASCL1, GATA2, HELT, NKX2-1
  The process in which a neuroblast acquires the specialized structural and functional features of a GABAergic neuron. (Gene Ontology, GO_0097154)
tryptophan catabolic process to acetyl-coa: KYNU, TDO2
  The chemical reactions and pathways resulting in the breakdown of tryptophan into other compounds, including acetyl-CoA. (Gene Ontology, GO_0019442)
t-helper 2 cell differentiation: BATF, BCL3, GATA3, IL4
  The process in which a relatively unspecialized T cell acquires specialized features of a T-helper 2 (Th2) cell. A Th2 cell is a CD4-positive, alpha-beta T cell that has the phenotype GATA-3-positive and produces interleukin-4. (Gene Ontology, GO_0045064)
antibacterial peptide biosynthetic process: MMP7
  The chemical reactions and pathways resulting in the formation of an antibacterial peptide. (Gene Ontology, GO_0002780)
tcr signalosome assembly: STK11
  The aggregation, arrangement and bonding together of a set of components to form a TCR signalosome. (Gene Ontology, GO_0036399)
amino acid import into cell: CLN8, KCNJ10, SLC7A2
  The directed movement of amino acids from outside of a cell into the cytoplasmic compartment. This may occur via transport across the plasma membrane or via endocytosis. (Gene Ontology, GO_1902837)
dump biosynthetic process: DUT
  The chemical reactions and pathways resulting in the formation of dUMP, deoxyuridine monophosphate (2'-deoxyuridine 5'-phosphate). (Gene Ontology, GO_0006226)
regulation of blood coagulation, intrinsic pathway: SERPINC1
  Any process that modulates the frequency, rate or extent of blood coagulation, intrinsic pathway. (Gene Ontology, GO_2000266)

Collection: GO Biological Process Annotations 2015
